rRNA binding
Xenopus laevis, Gene Ontology annotations

Binding to a ribosomal RNA.

Identifier: GO:0019843
Parent terms: is a RNA binding
Child terms with annotated genes: 5S rRNA binding (2); rRNA primary transcript binding (2); small ribosomal subunit rRNA binding (1)
Aspect: molecular function
Evidence codes: IEA electronic annotation; ISS sequence or structural similarity

Genes annotated directly (3):
- ddx21.L (DEAD-box helicase 21 L homeolog): enables, ISS
- ddx21.S (DEAD-box helicase 21 S homeolog): enables, ISS
- ptcd3.L (pentatricopeptide repeat domain 3 L homeolog): enables, IEA; ISS

Genes annotated directly: enables, IEA (17):
- brix1.L (BRX1, biogenesis of ribosomes L homeolog)
- brix1.S (BRX1, biogenesis of ribosomes S homeolog)
- imp3.L (IMP3, U3 small nucleolar ribonucleoprotein L homeolog)
- imp3.S (IMP3, U3 small nucleolar ribonucleoprotein S homeolog)
- imp4.S (IMP4, U3 small nucleolar ribonucleoprotein S homeolog)
- mrpl16.S (mitochondrial ribosomal protein L16 S homeolog)
- mrpl20.L (mitochondrial ribosomal protein L20 L homeolog)
- mrps6.S (mitochondrial ribosomal protein S6 S homeolog)
- ppan.L (peter pan homolog L homeolog)
- ppan.S (peter pan homolog S homeolog)
- rpf1.L (ribosome production factor 1 homolog L homeolog)
- rpf2.S (ribosome production factor 2 homolog S homeolog)
- rpl23a.L (ribosomal protein L23a L homeolog)
- rpl23a.S (ribosomal protein L23a S homeolog)
- rpl9.L (ribosomal protein L9 L homeolog)
- rps4x.S (ribosomal protein S4 X-linked S homeolog)
- rps9.S (ribosomal protein S9 S homeolog)

Further genes annotated to more specific terms (3):
- rpl5.S (ribosomal protein L5 S homeolog)
- rpl5.L (ribosomal protein L5 L homeolog)
- cirbp.L (cold inducible RNA binding protein L homeolog)
